Organism: Homo sapiens
Source: ChEA3 tissue library, endocrine glands
Content: genes co-expressed with the factor in samples of this tissue

Co-expressed genes (300):
VARS1, DNAJC11, PSMD3, FCF1P2, HDGF, TMEM250, HGH1, MAPKAP1, HIRIP3, HNRNPAB, LRRC20, NELFB, EIF3B, CANT1, CIZ1, PSMD2, PPM1G, CDK16, XRCC6, NECTIN1, SMARCD1, ZNF575, BOP1, PRRC2A, FLII,
U2AF2, UXS1, SLC35A4, HNRNPD, CARM1, ACTR2, SCRIB, NUCLEOLIN, BCAR1, ZNF768, SH3KBP1, CSK, TOR4A, S1PR5, PKN3, PPP6R1, PROSER1, MCIDAS, MAF1, METTL13, KHSRP, AIDA, PRKAR1B, LZTS1, MAP4,
TCF3, FAM120A, CLPTM1, DNAAF5, CFAP184, IKBKG, GEMIN8P4, CPTP, TRIM28, TNIP2, SH3GL1, FZD2, UBTD1, WNT5B, ZNF777, ZBTB12, MYO1C, SMC1A, SLC39A1, RPUSD1, MARVELD1, RNPEP, PUF60, GTF2F1, ZDHHC5,
TGFBR3L, NCSTN, AATF, PRPF19, ZNF598, FTSJ3, DND1P1, CSPG5, SF3B4, NACC1, NARS1, RFXAP, RP13-608F4.5, CCT3, NDST1, RPL8, ZNF784, PTDSS1, TRPV4, EPRS1, SDF4, GNRHR2P1, SMARCB1, SNPH, RAB35,
GAS2L1, ZNF488, NOLC1, NUP188, TCF19, TFDP1, RP11-1166P10.1, LL0XNC01-240C2.1, AGPAT2, JPT2, GNB1, RANGAP1, AP2M1, ASIC1, YWHAE, CTSZ, IRAK1, TAF5L, THAP4, SART1, ARHGDIA, UCK1, ENG, HRAS, WNT10B,
SHKBP1, S100A16, NFKBIL1, CHD1L, CAPNS1, TATDN2, TIGD3, DRAP1, SSNA1, SMC3, KRT80, PIP5K1C, CENPS, SERBP1, ALCAM, CPLANE2, WDR5, TAF15, DHX9, RP11-603B24.2, OR7E14P, FXYD5, ARL8A, ADSS2, MARS1,
SF3A3, RHBDL3, EIF3D, PAX2, AKT1, IPO4, TRAF2, CSNK1G2, HNF1B, PTPA, RP11-187C18.3, ACTR1A, UPF1, G6PD, PHC2, AXIN1, PRKCSH, ANXA11, TMEM121, SEC61A1, TSLIG3A, ARPC5L, PIAS3, DDX54, ZDHHC7,
CENPB, CIMIP2C, CHST14, ZNF865, NECTIN2, DHFRP1, NCAPD2, RP11-989E6.13, CBX1, TUBB, PTTG1IP, TOMM40L, NAGA, GBX2, B3GALT6, ERCC2, SZRD1, SLC7A1, GALNT14, BAX, ATAD3A, ABRAXAS2, TOP1MT, C12orf75, ADRA1B,
CBX8, ADISSP, MPZL1, RP11-27I1.6, C1QL1, CCHCR1, TMED9, CHRAC1, PA2G4, YKT6, TSSK5P, F12, GPAA1, GPR39, PPP1R11, SERTAD4, ADORA1, YWHAH, GIT1, SCAF1, SLC7A5, ALG1L6P, ARF3, ERLIN1, RP11-381E24.1,
RP11-697E2.6, SLC10A5, NCBP2, SLC35F3, RCC2, RP11-564D11.3, PHLDA3, ARMC7, SMARCA4, PXN, THEM6, TAGLN2, PKN1, ACTN4, XKR8, AGPAT1, WDR1, HSP90AB1, ABL1, BYSL, EIF4G1, ASPHD2, TMEM54, ZIC2, NKX2-5,
DCDC2, RNF26, CTDNEP1, MTMR1, CLPTM1L, COTL1, SNX18P7, RP11-73M18.2, VASP, VAMP7, TIGD4, SAFB, VDAC1, MGAT5B, TEX261, MEN1, SLC35C1, SF3A2, FIZ1, RP11-435F17.3, RP11-177C12.1, ARHGAP23, FBXW5, IARS2, FAM86JP,
SSRP1, KRT81, RRS1, ACLY, TLNRD1, AC005077.14, TFE3, EMD, CALM3, TRNP1, SPRED2, HNRNPA0, SPR, EIF5A, CAPG, RAB41, MARK4, ENO1, GPR45, DHRS13, NIBAN2, MAPK11, AP2B1, HNRNPA2B1, ANKRD52

Transcription factor: REXO4 (RNA exonuclease 4)
